Gene list: H3K4me3 CH12.LX mm9 (part 1 of 2)
Species: Mus musculus
Database: Enrichr library ENCODE Histone Modifications 2015
Set type: genes marked by a histone modification in a cell type, from ChIP-seq
Resource: http://genome.ucsc.edu/ENCODE/downloads.html

Genes (4143):
0610009L18Rik, 0610030E20Rik, 0610040B10Rik, 1110002L01Rik, 1110004F10Rik, 1110006O24Rik, 1110019D14Rik, 1110036E04Rik, 1110059G10Rik, 1300002E11Rik, 1500009L16Rik, 1700001G17Rik, 1700003E16Rik, 1700003M07Rik, 1700008J07Rik, 1700012D01Rik, 1700018L02Rik, 1700022H16Rik, 1700025G04Rik, 1700028E10Rik, 1700028I16Rik, 1700030J22Rik, 1700030K09Rik, 1700034H15Rik, 1700037C18Rik,
1700065D16Rik, 1700066M21Rik, 1700084E18Rik, 1700096K18Rik, 1700113A16Rik, 1700120C14Rik, 1700123M08Rik, 1810009A15Rik, 1810010H24Rik, 1810012K16Rik, 1810024B03Rik, 1810030O07Rik, 1810034E14Rik, 1810044D09Rik, 1810055G02Rik, 1810062G17Rik, 2010320M18Rik, 2210408I21Rik, 2210414B05Rik, 2300009A05Rik, 2310001H17Rik, 2310009B15Rik, 2310011J03Rik, 2310022A10Rik, 2310034G01Rik,
2310061I04Rik, 2310068J16Rik, 2410002F23Rik, 2510009E07Rik, 2610020C07Rik, 2610507I01Rik, 2610524H06Rik, 2700049A03Rik, 2810001G20Rik, 2810002D19Rik, 2810025M15Rik, 2810047C21Rik1, 2810454H06Rik, 2900005J15Rik, 2900060B14Rik, 2900076A07Rik, 2900097C17RIK, 3110021A11Rik, 3110045C21Rik, 3110056K07Rik, 3300002I08Rik, 4732416N19Rik, 4831440E17Rik, 4833418N02Rik, 4921536K21Rik,
4930412C18Rik, 4930429F24Rik, 4930453N24Rik, 4930483J18Rik, 4930502E09Rik, 4930503L19Rik, 4930506C21Rik, 4930528A17Rik, 4930542C21Rik, 4930555B11Rik, 4930558J18Rik, 4930563E18Rik, 4930563E22Rik, 4930563M20Rik, 4930577N17Rik, 4930581F22Rik, 4931414P19Rik, 4933404O12Rik, 4933405D12Rik, 4933412E12Rik, 4933427E11Rik, 4933439C10Rik, 5330411J11Rik, 5430402O13Rik, 5430405H02Rik,
5730408K05Rik, 5730409E04Rik, 5730455P16Rik, 5730522E02Rik, 5830428M24Rik, 6030458C11Rik, 6030468B19Rik, 6330418K02Rik, 6430548M08Rik, 6430550D23Rik, 6430571L13Rik, 6530411M01Rik, 8430429K09Rik, 9130019P16Rik, 9130024F11Rik, 9130401M01Rik, 9230116N13Rik, 9330020H09Rik, 9330133O14Rik, 9330151L19Rik, 9430015G10Rik, 9430037G07Rik, 9430038I01Rik, 9430083A17Rik, 9430091E24Rik,
9530051G07Rik, 9530052E02Rik, 9530082P21Rik, 9930012K11Rik, A230056P14Rik, A230072C01Rik, A330035P11Rik, A330041J22Rik, A330069E16Rik, A530088E08Rik, A630089N07Rik, A930001C03Rik, A930005H10Rik, A930016O22Rik, A930018P22Rik, AA543186, AA987161, Aamp, Aasdh, Aasdhppt, AB124611, Abat, Abca3, Abca5, Abca8b,
Abcb10, Abcb6, Abcc10, Abcc5, Abcc6, Abcd4, Abcf3, Abcg2, Abhd10, Abhd11, Abhd17b, Abhd18, Abhd3, Abhd4, Abhd5, Abhd8, Abtb1, Acaa2, Acad12, Acad8, Acadvl, Acap3, Acbd4, Accs, Acd,
Acer2, Acin1, Aco1, Acot2, Acot8, Acox1, Acp1, Acp2, Acp6, Acsf2, Acsf3, Acss2, Actg1, Actr10, Actr3b, Actr6, Acyp2, Ada, Adam15, Adam17, Adam3, Adam8, Adam9, Adamts10, Adamtsl5,
Adck1, Adgra2, Adgrg7, Adgrl1, Adh5, Adissp, Adk, Adora2b, Adpgk, Adprm, Adss1, AF357399, Afap1l1, Afdn, Afg2a, Afmid, Aftph, Agap3, Agk, Agmo, Ago1, Ago3, Ago4, Agpat2, Agpat3,
Agrn, Agtpbp1, Ahi1, Ahnak, Ahsa1, AI118078, AI413582, AI467606, AI506816, AI597479, AI836003, AI837181, AI987944, Aicda, Aif1l, Aifm1, Aim2, Aimp2, Ak4, Akap11, Akap19, Akap8, Akr7a5, Akt1, Aldh18a1,
Aldh3a2, Aldh4a1, Aldh5a1, Aldh7a1, Alg10, Alg11, Alg13, Alg14, Alg2, Alg6, Alg9, Alkbh3, Alkbh6, Alpk2, Als2, Als2cl, Alyref, Amacr, Amer3, Amz2, Anapc11, Anapc13, Anapc15, Anapc2, Anapc4,
Anapc7, Angptl4, Ankhd1, Ankib1, Ankle1, Ankmy2, Ankra2, Ankrd13c, Ankrd13d, Ankrd16, Ankrd26, Ankrd27, Ankrd28, Ankrd29, Ankrd37, Ankrd40, Ankrd42, Ankrd54, Ankrd6, Ankrd9, Anks3, Ankzf1, Ano8, Antkmt, Anxa11,
Anxa5, Ap1ar, Ap1m1, Ap1s2, Ap2b1, Ap2s1, Ap3b1, Ap3m1, Ap3s1, Ap3s2, Ap5b1, Ap5s1, Apaf1, Apba1, Apbb3, Apeh, Apex1, Aph1b, Aph1c, Apobec1, Apol10b, Apold1, Appl2, Aptx, Aqp11,
Aqp3, Arfgap1, Arfgef1, Arfgef2, Arfip1, Arfip2, Por, Arfrp1, Arhgap15, Arhgap20, Arhgap10, Arhgap27os3, Arhgap31, Arhgap33, Arhgap4, Arhgap8, Arhgap9, Arhgef11, Arhgef28, Arhgef37, Arhgef39, Arhgef40, Arid1a, Arid3b, Arid4b, Arih2,
Arl1, Arl16, Arl2, Arl3, Arl4d, Arl5b, Armc1, Armc10, Armc2, Armc9, Armcx5, Armh1, Armh3, Arnt, Arrb1, Arsk, Arv1, Arvcf, Asah1, Asap2, Asap3, Asb1, Asb13, Asb7, Asf1b,
Ass1, Aste1, Astl, Asxl2, Atad3a, Atf2, Atg10, Atg101, Atg12, Atg13, Atg14, Atg3, Atg4a, Atg4d, Atg5, Atg9a, Atm, Atoh8, Atp10d, Atp11c, Atp13a3, Atp1b1, Atp1b2, Atp5f1b, Atp5mc3,
Atp5mg, Atp5mk, Atp6v0a2, Atp6v0c-ps2, Atp6v1h, Atp7b, Atp8b3, Atp8b5, Atpaf2, Atpsckmt, Atraid, Atrip, Atrn, Atrnl1, Atxn7l3, AU040320, AU041133, Aup1, Aurka, Aven, Avpi1, AW146154, AW549877, AW554918, B330016D10Rik,
B3galnt1, B3galnt2, B3gat3, B3glct, B3GNT1, B4galnt4, B4galt1, B930059L03Rik, B9d1, B9d2, Babam1, Babam2, Bad, Bag4, Bag5, Baiap2, Bambi, Bambi-ps1, Banf1, Baz2b, BB557941, Bbip1, Bbln, Bbs10, Bbs4,
Bbs5, Bbs7, BC002163, BC003331, BC003965, BC017158, BC018507, BC020402, BC022687, BC023829, BC024978, BC026590, BC031181, BC037034, BC039966, BC049715, BC051142, BC052040, BC055324, BC056474, BC090627, Bcam, Bcas3, Bcat2, Bccip,
Bcl10, Bcl2a1c, Bcl2a1d, Bcl2l2, Bcl3, Bcl6b, Bcl9, Begain, Bicd2, Bin3, Birc6, Bloc1s6, Bltp1, Bltp3b, Blvra, Blvrb, Blzf1, Bmal1, Bmp1, Bmp8a, Bms1, Bmyc, Bod1, Bod1l, Bok,
Bola1, Bola2, Bop1, Borcs8, Bpgm, Bphl, Brap, Brca2, Brcc3, Brd8, Brd9, Brinp2, Brip1, Brms1, Brms1l, Brpf1, Brwd1, Bsdc1, Bsn, Bsnd, Btbd10, Btbd17, Btbd8, Btd, Btn2a2, Bub1,
Bud31, Bysl, Bzw1, Bzw2, C030006K11Rik, C130026L21Rik, C130060C02Rik, C1d, C1galt1c1, C1ra, C230035I16Rik, C2cd3, C2cd4c, C330013E15Rik, C530005A16Rik, C920021L13Rik, Ca13, Ca5b, Cabcoco1, Cabin1, Cabyr, Cacna1g, Cacnb1, Cacnb2, Calcoco1,
Calcrl, Calr3, Calu, Camk2n2, Camk4, Camkmt, Caml, Camta1, Capn10, Capn5, Caprin2, Capsl, Capzb, Card10, Card19, Carinh, Carm1, Carmil1, Carmil3, Casd1, Caskin1, Casp3, Cast, Castor2, Catsperd,
Cbarp, Cbfa2t2, Cbll1, Cbs, Cbx7, Cbx8, Cby1, Cc2d1a, Cc2d1b, Ccar1, Ccbe1, Ccdc107, Ccdc112, Ccdc124, Ccdc127, Ccdc134, Ccdc137, Ccdc138, Ccdc15, Ccdc159, Ccdc163, Ccdc167, Ccdc171, Ccdc191, Ccdc28a,
Ccdc28b, Ccdc34, Ccdc39, Ccdc40, Ccdc43, Ccdc51, Ccdc57, Ccdc6, Ccdc61, Ccdc62, Ccdc66, Ccdc69, Ccdc77, Ccdc83, Ccdc87, Ccdc9, Ccdc92, Cchcr1, Ccl27a, Ccnc, Ccnd1, Ccnd3, Ccne2, Ccng1, Ccng2,
Ccno, Ccnt2, Ccny, Ccpg1, Ccrl2, Ccs, Cct3, Cct6a, Cct8, Cd1d1, Cd46, Cd55, Cdan1, Cdc14a, Cdc25c, Cdc37l1, Cdc40, Cdc42ep2, Cdc42ep3, Cdc42ep4, Cdc45, Cdca5, Cdca8, Cdh24, Cdk10,
Cdk12, Cdk14, Cdk16, Cdk19, Cdk20, Cdk5r2, Cdk5rap1, Cdk5rap2, Cdk5rap3, Cdk8, Cdk9, Cdkl2, Cdkl3, Cdkl5, Cdkn2aip, Cdkn2d, Cdpf1, Cdr2, Cdt1, Cdyl2, Ceacam10, Cebpd, Cebpz, Cebpzos, Celf5,
Cemip2, Cenatac, Cenpc1, Cenpf, Cenph, Cenpk, Cenpn, Cenpq, Cenpt, Cenpu, Cep112, Cep120, Cep128, Cep164, Cep19, Cep192, Cep350, Cep41, Cep55, Cep57, Cep63, Cep68, Cep70, Cep76, Cep78,
Cep83, Cep83os, Cep89, Cept1, Cers1, Cers4, Cert1, Ces2d-ps, Cetn2, Cetn3, Cfap119, Cfap206, Cfap276, Cfap298, Cfap299, Cfap300, Cfap410, Cfap418, Cfap43, Cflar, Cggbp1, Cgn, Cgrrf1, Ch25h, Chac2,
Chchd2l2, Chchd4, Chchd7, Chd2, Chd7, Chek1, Chek2, Cherp, Chfr, Chka, Chkb, Chlsn, Chmp1a, Chmp4c, Chmp7, Chn1, Chp1, Chpt1, Chrac1, Chrnb1, Chst10, Chst3, Chsy1, Chtf8, Ciao1,
Ciao2a, Ciao2b, Cib1, Cic, Cilk1, Cinp, Cip2a, Cirsr, Cited1, Cited4, CK137956, Ckmt1, Cks1b, Clasp2, Clcn2, Clcn4, Clcn6, Cldn23, Cldn8, Clec2l, Clec5a, Clgn, Clhc1, Clmb, Cln3,
Cln6, Clns1a, Clock, Clp1, Clpp, Clptm1, Clpx, Clstn1, Cltb, Cltc, Clybl, Cmc2, Cmpk1, Cmtm3, Cmtm8, Cnbd2, Cnih2, Cnih3, Cnn2, Cnnm3, Cnot4, Cnot8, Cnot9, Cnppd1, Cnpy4,
Cnst, Coa4, Coa5, Coa6, Coa7, Coa8, Cobll1, Cog7, Cog8, Col14a1, Col23a1, Col4a5, Commd10, Commd5, Copa, Copb2, Cope, Copg2, Cops2, Cops3, Cops7a, Cops9, Coq10b, Coq6, Coq7,
Coq8b, Cox10, Cox11, Cox14, Cox18, Cox20, Cox7a1, Coxfa4, Cp, Cpap, Cped1, Cplane1, Cplane2, Cpm, Cpsf4, Cpsf7, Cptp, Cr1l, Cramp1, Crat, Crb1, Creb1, Creb3l1, Creb5, Creg1,
Creld1, Creld2, Crip1, Crip2, Cript, Crnkl1, Crocc, Crtc1, Cry1, Cryl1, Cryz, Csgalnact1, Csgalnact2, Csn3, Csnk1e, Csnk1g2, Csnk2a2, Csnk2b, Cspp1, Csrnp2, Csrp1, Csrp2, Csta2, Cstad, Cstf2,
Ctcf, Ctdnep1, Ctdp1, Ctdsp1, Scp2, Ctnnbip1, Ctnnd1, Ctns, Ctsl, Cttnbp2nl, Ctu1, Ctu2, Ctxn3, Ctxnd1, Cuedc1, Cul3, Cux1, Cwc25, Cxcl10, Cxxc1, Cxxc5, Cyb561, Cyb561d1, Cyb5d1, Cyb5d2,
Cyb5r3, Cyp2d22, Cyp2u1, Cyp4f17, Cyp4v3, Cysltr2, Cystm1, D030028A08Rik, D030047H15Rik, D130017N08Rik, D2hgdh, D3Ertd751e, D430020J02Rik, D5Ertd605e, D630003M21Rik, D930020B18Rik, Dact1, Dad1, Dag1, Dand5, Dapk3, Daxx, Dazap2, Dcaf13, Dcaf17,
Dcbld2, Dclk2, Dclre1a, Dclre1b, Dclre1c, Dctn1, Dctn5, Dcun1d3, Ddb2, Ddhd2, Ddost, Ddx1, Ddx19a, Ddx21, Ddx23, Ddx28, Ddx31, Ddx42, Ddx49, Ddx5, Ddx50, Ddx51, Ddx55, Ddx56, Ddx59,
Ddx60, Decr1, Decr2, Dedd, Cr2, Dele1, Dennd1c, Dennd2a, Dennd4a, Dennd4b, Dennd6b, Depdc1b, Depdc7, Derl2, Desi1, Dffb, Dgat1, Dgat2, Dgkh, Dhdds, Dhdh, Dhfr, Dhodh, Dhrs11, Dhrs13,
Dhrs3, Dhrs4, Dhrs7, Dhx30, Dhx35, Dhx38, Diaph3, Dicer1, Dio2, Dipk1a, Dis3, Dis3l2, Disp2, Dixdc1, Dkkl1, Dlec1, Dlg1, Dlgap3, Dll1, Dlst, Dlx4, Dmac2, Dmac2l, Dmtf1, Dmxl1,
Dmxl2, Dna2, Dnaaf10, Dnaaf4, Dnaaf5, Dnaaf6, Dnaaf8, Dnaaf9, Dnai2, Dnai3, Dnai4, Dnaja2, Dnaja3, Dnaja4, Dnajb11, Dnajc10, Dnajc12, Dnajc16, Dnajc17, Dnajc18, Dnajc22, Dnajc3, Dnajc30, Dnajc4, Dnal4,
Dnase1l1, Dnlz, Dnttip1, Dnttip2, Dock4, Dock6, Dock9, Dolk, Donson, Dpagt1, Dpcd, Dpf2, Dpf3, Dph1, Dph5, Dpm1, Dpp7, Dpy19l1, Dpy19l3, Dpy19l4, Dpysl5, Dram1, Dram2, Drap1, Drc11,
Drc2, Drosha, Dscc1, Dsn1, Dst, Dstn, Dstyk, Dtd2, Dtna, Dtnb, Dtwd2, Dtx1, Dubr, Dus2, Dus4l, Dusp10, Dusp15, Dusp23, Dusp6, Dusp8, Dxo, Dydc1, Dync2h1, Dync2i1, Dync2i2,
Dynlrb2, Dynlt4, Dyrk1a, Dyrk3, E130018N17Rik, E130215H24Rik, E130308A19Rik, E130317F20Rik, E230016M11Rik, E2f7, E2f8, E330020D12Rik, Eapp, Ears2, Ebpl, Ecd, Echs1, Ecsit, Ect2l, Edem3, Edf1, Eed, Eef1akmt1, Eef1b2, Eepd1,
Efcab11, Efcab7, Efhb, Efna2, Efnb1, Efr3b, Egfl6, Egr2, Ehd2, Ehhadh, Eif1ad, Eif2b1, Eif2b2, Eif2b4, Eif2s1, Eif2s3x, Eif2s3y, Eif3i, Eif3k, Eif3l, Eif3m, Eif5b, Elac1, Elac2, Elf1,
Ell, Ell3, Elmo2, Elmod2, Elmod3, Elovl7, Elp1, Elp3, Elp4, Elp5, Emc10, Emc3, Emc4, Emc8, Emc9, Eme1, Emg1, Eml3, Eml6, Endov, Enho, Eno4, Enpp4, Entpd3, Entpd4,
Entpd7, Entr1, Eola1, Hlf, Epb41l4b, Ephb4, Ephx4, Epop, Eral1, Erap1, Erc1, Ercc1, Ercc3, Ercc6l2, Ercc8, Erg28, Ergic2, Ergic3, Eri2, Eri3, Erich1, Erlec1, Erlin2, Erp29, Erp44,
Espl1, Esr1, Esyt2, Etfb, Etfdh, Etnk1, Etnk2, Etv4, Etv5, Ewsr1, Exd1, Exo5, Exoc2, Exoc3, Exoc4, Exoc5, Exoc6, Exoc7, Exosc1, Exosc4, Exosc5, Exosc7, Exosc8, Exosc9, Extl2,
Eya3, Ezh2, F11r, F2r, F420014N23Rik, F9, Faap24, Fads2, Fads6, Fahd1, Fahd2a, Fam114a2, Fam131b, Fam13a, Fam149b, Fam151b, Fam168a, Fam171a1, Fam171b, Fam174c, Fam177a, Fam220a, Fam221a, Fam227a, Fam241a,
Fam3a, Fam53a, Fam76a, Fam81a, Fam89a, Fanca, Fancb, Fancc, Fancd2, Fance, Fancf, Fancg, Fanci, Fancl, Farp1, Farp2, Farsb, Fasn, Fat4, Fau, Fbxl12os, Fbxl15, Fbxl18, Fbxl19, Fbxl20,
Fbxl21, Fbxl4, Fbxl6, Fbxl8, Fbxl9, Fbxo10, Fbxo11, Fbxo25, Fbxo30, Fbxo32, Fbxo38, Fbxo43, Fbxo44, Fbxo47, Fbxw10, Fbxw11, Fbxw2, Fbxw4, Fbxw7, Fcgr3, Fchsd1, Fcrl5, Fdft1, Fdxacb1, Fem1b,
Fen1, Fgd1, Fgd6, Fgf9, Fgfrl1, Fggy, Fhip1b, Fhip2b, Fhit, Fhl1, Fhod1, Fhod3, Fibp, Fig4, Fis1, Fkbp14, Fkbp15, Fkbp1b, Fkbp7, Fkbp8, Flcn, Flot2, Flt4, Flvcr2, Flywch1,
Fmo5, Fn3k, Fn3krp, Fndc3c1, Fnip2, Focad, Fos, Fosb, Fosl1, Fosl2, Foxd2os, Foxm1, Foxq1, Fpgt, Fras1, Frat1, Frat2, Frmd5, Frmd6, Frmd8, Frmpd1, Frs2, Frs3, Fsaf1, Fsip1,
Fto, Ftsj1, Fubp3, Fundc2, Fuz, Fv1, Fxr1, Fyttd1, Fzd4, Fzd6, G6pdx, Gab3, Gabarapl2, Gabbr1, Gabpa, Gabrd, Gadd45gip1, Azin2, Gak, Galc, Galns, Galnt7, Gapdh, Garem2, Garin5a,
Gart, Gas2l1, Gata3un, Gatc, Gatd1, Gatd3a, Gatm, Gbp11, Gbp2, Gbp5, Gbp6, Gbp7, Gca, Gcc1, Gcc2, Gcdh, Gchfr, Gcn1, Rgs16, Gdf1, Gdpd1, Gdpgp1, Gemin6, Get3, Gfer,
Gfm2, Gfod2, Ggh, Ggta1, Ghr, Gid4, Gin1, Ginm1, Gins2, Gipc1, Gipc3, Gja4, Gjd3, Gla, Glis1, Glmn, Glod4, Glp1r, Glrx5, Gls2, Glt8d1, Glyr1, Cycs, Gm10433, Gm10549,
Gm10638, Gm10778, Gm11201, Gm11627, Gm11696, Gm12359, Gm12522, Gm13276, Gm13278, Gm13363, Gm14207, Gm14379, Gm15133, Gm15545, Gm15760, Gm15850, Gm16023, Gm16062, Gm16386, Gm16677, Gm16796, Gm16845, Gm16897, Gm1943, Gm1965,
Gm1976, Gm20324, Gm2109, Gm2518, Gm3230, Gm4262, Gm4371, Gm4532, Gm4961, Gm5069, Gm5113, Gm5431, Gm5617, Gm6981, Gm9776, Gm9895, Gm9958, Gmcl1, Gmds, Gmeb2, Gmnn, Gmpr, Gmpr2, Gna11, Gna14,
Gna15, Gnao1, Gnasas1, Gnb4, Gne, Gng13, Gng3, Gng4, Gnl1, Gnl3l, Gnpat, Golga1, Golga2, Golm2, Golph3l, Golt1b, Gopc, Gorab, Gosr1, Gosr2, Gpalpp1, Gpam, Gpank1, Gpat3, Gpatch11,
Gpatch2, Gpatch3, Gpc1, Gpc5, Gphn, Gphr, Gpld1, Gpn2, Gpn3, Gpr137c, Gpr146, Gpr153, Gpr157, Gpr160, Gpr18, Gpr19, Gpr3, Gpr34, Gprasp1, Gprasp3, Gprc5a, Gps2, Grb14, Grcc10, Grik4,
Grin2d, Gripap1, Grk4, Grpel1, Gsc, Gsdmd, Gsdme, Gsk3a, Gsn, Gstcd, Gstm4, Gstm5, Gsto2, Gstp1, Gstt2, Gtf2e1, Gtf2f1, Gtf2f2, Gtf2h3, Gtf2h5, Gtf2ird2, Gtf3c2, Gtf3c4, Gtf3c5, Gtf3c6,
Gtpbp1, Gucd1, Gsr, Gxylt1, Gzf1, H2-Ob, H2-Q1, H2-T10, H2ac12, H2ac15, H2ac22, H2az1, H2bc15, H2bc18, H2bc3, H2bc6, H3c1, H3c10, H3c15, H3c6, H3c7, H4c1, H4c11, H4c14, H4c16,
Hacd3, Hacl1, Hadh, Hadhb, Hars1, Hars2, Haus2, Haus3, Haus5, Hax1, Hbegf, Hccs, Hcfc1r1, Ppox, Hdac11, Hdac3, Hdac5, Hdac6, Hddc3, Hdhd2, Hdhd3, Hdhd5, Hdlbp, Heatr5a, Heatr5b,
Hectd1, Hectd2, Helq, Helz, Hemk1, Hepacam2, Herc2, Herc4, Hexd, Hexim1, Hey2, Hgs, Hhip, Hibch, Higd2a, Hint2, Hint3, Hip1, Hirip3, Hivep2, Hivep3, Hltf, Hlx, Hmbox1, Hmgb1,
Hmgn1, Hmgn2, Hmgxb3, Hmmr, Hnrnpdl, Hnrnph2, Hnrnpl, Hnrnpu, Homer1, Homer3, Homez, Hook2, Hook3, Hoxa13, Hoxc10, Hoxc6, Hoxd3os1, Hoxd8, Hpcal1, Hpcal4, Hpdl, Hps1, Hpse, Hras, Hs2st1,
Hs3st1, Hs3st6, Hsbp1, Hscb, Hsd11b2, Hsd17b10, Hsd17b11, Hsd17b4, Hsd17b7, Hsd3b7, Hsdl2, Hsf1, Hsp90aa1, Hspa12b, Hspa14, Hspa1b, Hspa4l, Hspb1, Hspg2, Htatsf1, Htra2, Hyal2, Hycc2, Hyi, Hykk,
Hyls1, Hyou1, Ibtk, Ica1l, Icmt, Idh3b, Idh3g, Ids, Iffo1, Ifi209, Ifit1, Ifit1bl2, Ifit2, Ifngr1, Ifnlr1, Ifnz, Ift172, Ift22, Ift38, Ift46, Ift52, Ift56, Ift57, Ift70b, Ift74,
Ift81, Ift88, Igbp1, Igf1r, Ighmbp2, Igsf11, Igsf3, Igsf8, Igsf9, Ik, Ikbkb, Ikbkg, Ikzf5, Il12rb2, Il17d, Il20ra, Il27ra, Il2ra, Ilf2, Ilk, Immp1l, Immt, Imp4, Impa2, Inava,
Ing2, Inhbe, Ino80b, Ino80c, Ino80d, Ino80dos, Inpp5a, Inpp5f, Inpp5k, Insyn1, Ints11, Ints12, Ints6, Ints7, Ip6k1, Ipmk, Ipo13, Ipo8, Ipp, Ippk, Iqcb1, Iqgap2, Irak1bp1, Irak4, Isca1,
Isg15, Isg20, Isg20l2, Isl2, Isy1, Isyna1, Itga6, Itga8, Itgb2, Itgb3bp, Itpa, Itpka, Itpr3, Ivd, Jade2, Jag2, Jak1, Jkamp, Jmjd4, Jmjd8, Josd2, Jpx, Jrk, Jup, Kank2,
Kars1, Kat5, Kat6b, Kat7, Katnal1, Katnal2, Katnb1, Kbtbd3, Kbtbd4, Kbtbd7, Kbtbd8, Kcnab2, Kcnab3, Kcnc1, Elk1, Kcnj11, Kcnk10, Kcnk6, Kcnmb3, Kcnn4, Kcnq4, Kcnq5, Kcns1, Kcnv1, Kctd10,
Kctd11, Kctd2, Kctd20, Kctd21, Kctd6, Kctd7, Kdelr2, Kdg4, Kdm2b, Kdm4b, Kdm4d, Kdm8, Kdsr, Khk, Kif15, Kif17, Kif19a, Kif1c, Kif20a, Kif20b, Kif22, Kif23, Kif2a, Kif3a, Kif4,
Kif5a, Kif9, Kifc3, Sco1, Kiz, Klf10, Klf16, Klf2, Klf4, Klf8, Klhdc1, Klhdc10, Klhdc3, Klhl12, Klhl14, Klhl15, Klhl17, Klhl18, Klhl2, Klhl24, Klhl32, Klhl36, Klhl6, Klk8, Kmo,
Kmt2c, Kmt5a, Kmt5c, Kpna1, Kpnb1, Kptn, Krabd3, Kras, Krit1, Krtap11-1, Krtap22-2, Krtcap3, Kyat1, Kyat3, L1cam, L2hgdh, L3hypdh, L3mbtl3, Lama5, Lamtor3, Lancl1, Large2, Larp7, Lats1, Lats2,
Lax1, Lbr, Lclat1, Ldah, Ldlrad3, Ldlrad4, Ldlrap1, Lekr1, Leng8, Leng9, Leprot, Letm1, Letm2, Letmd1, Lgals1, Lgals9, Lhpp, Lhx1, Lhx1os, Lhx4, Lig3, Lima1, Limk1, Lims2, Lin52,
Tgs1, Lin9, Liph, Lipt1, Lix1l, Llgl1, Lman2l, Lmbr1l, Lmf1, Lmnb2, Lmo7, Lmtk3, Lnx2, LOC100503496, LOC100504703, Lockd, Lonp1, Lpar2, Lpin2, Lppos, Lrba, Lrfn1, Lrfn4, Lrif1, Lrp1, Lrp10,
Lrp11, Lrp5, Lrpap1, Lrr1, Lrrc14, Lrrc27, Lrrc28, Lrrc41, Lrrc42, Lrrc45, Lrrc49, Lrrc51, Lrrc56, Lrrc57, Lrrc61, Lrrc73, Lrrc8a, Lrrc8b, Lrrfip2, Lrriq3, Lrrk1, Lrrtm2, Lrwd1, Lsg1, Lsm1,
Lsm3, Lsm7, Lss, Lst1, Lta4h, Ltbp1, Ltbp2, Ltbp4, LTO1, Luc7l2, Ly9, Lyar, Lypla2, Lyrm2, Lyrm7, Lyset, Lztfl1, Lztr1, Lzts3, Macf1, Maco1, Mad1l1, Mad2l2, Madd, Maf1,
Mageh1, Bap1, Magi3, Magoh, Magohb, Maip1, Mall, Man1b1, Man1c1, Man2c1, Manbal, Manf, Map1a, Map2, Map2k2, Map2k3, Map2k5, Map2k7, Map3k10, Map3k11, Map3k20, Map3k3, Map3k4, Map3k7, Map3k9,
Map4k2, Map4k3, Mapk1ip1, Mapk4, Mapk8, Mapkbp1, Mapre2, Ebf3, Mapre3, Marchf3, Marchf6, Marchf8, Marchf9, Mark4, Mast2, Mastl, Mat2a, Matcap2, Mau2, Mblac1, Mboat1, Mboat2, Lpcat4, Mcat, Mccc1, Mccc2, Mcm3ap
